BL8964 (DGCR8)
Homo sapiens, Harmonizome dataset NURSA Protein Complexes

Set type: protein complex
Association: protein-protein complex associations by identification of protein in complex recovered using IP-MS
Measurement: protein complex by immuno-precipitation followed by mass spectrometry

Genes (58):
COIL, NAT10, SACK1D, LECT2, HMMR, TREH, RPLP0, DROSHA, NUCLEOLIN, TJP1, GTF3C5, TFIP11, BRCC3, HSPB1, UIMC1, TUBA1C, DNAH1, DGCR8, RPL7, HSPA6, SEPTIN9, KIF2A, LMNA, HNRNPM, UBQLN4,
HSPA8, HSPA5, LARS1, GMEB1, RAB11FIP5, NUMA1, HSPA1L, C2CD4B, NPM1, TOP2A, DDX21, VEZT, CTSA, ACTG1, MFAP4, U2AF1, OXCT2, ZBTB21, UBQLN1, RPRD1A, HSPA1B, HSP90AB1, RPS3, BCLAF1, DNAH5,
HSP90AA1, TJP2, PCBP1, HSPA2, DNTTIP1, SMAD1, HNRNPK, RPS4X
